Gene list: usp22
Species: Homo sapiens
Database: Harmonizome dataset GeneRIF Biological Term Annotations
Description: ubiquitin specific peptidase 22.  (NCBI Entrez Gene Database, 23326)
Set type: biological term
Association: gene-biological term associations from literature-supported statements describing functions of genes
Measurement: association by literature curation

Genes (8):
USP22, ENY2, SP1, ATXN7L3, KAT2A, IL2, NFATC2, BMI1
